Relations of Homo sapiens SGPP1 in curated interaction databases, through Pathway Commons

SGPP1 interacts with ADGRG5 (IntAct/BioGRID) [PMID 28514442, 33961781]; ASIC4 (IntAct/BioGRID) [PMID 28514442, 33961781]; ATP2A3 (BioGRID) [PMID 33961781]; CDC42 (BioGRID) [PMID 31871319]; CHST10 (IntAct/BioGRID) [PMID 26186194, 28514442]; CMKLR1 (BioGRID) [PMID 33961781]; CRELD1 (BioGRID) [PMID 33961781]; DLK1 (IntAct/BioGRID) [PMID 26186194, 28514442]; ELAVL1 (BioGRID) [PMID 19322201]; ERGIC3 (IntAct/BioGRID) [PMID 26186194, 28514442, 33961781]; GABRE (IntAct/BioGRID) [PMID 26186194, 28514442, 33961781]; GCGR (BioGRID) [PMID 33961781]; GDPD5 (IntAct/BioGRID) [PMID 28514442, 33961781]; GOLT1B (IntAct/BioGRID) [PMID 26496610]; GP5 (BioGRID) [PMID 33961781]; GPR182 (BioGRID) [PMID 33961781]; LAMP3 (IntAct/BioGRID) [PMID 28514442, 33961781]; LRRC55 (BioGRID) [PMID 33961781]; LRRN4CL (BioGRID) [PMID 33961781]; MAS1 (IntAct/BioGRID) [PMID 28514442]; MCOLN3 (IntAct/BioGRID) [PMID 26186194, 28514442, 33961781]; P2RY2 (BioGRID) [PMID 33961781]; PTH1R (IntAct/BioGRID) [PMID 26186194, 28514442]; PTH2R (BioGRID) [PMID 33961781]; RHOF (BioGRID) [PMID 31871319].
SGPP1 interacts with RHOT2 (IntAct/BioGRID) [PMID 28514442, 33961781]; S1PR4 (BioGRID) [PMID 33961781]; SCGN (IntAct/BioGRID) [PMID 26186194, 28514442, 33961781]; SLAMF1 (BioGRID) [PMID 26186194]; SLC15A1 (IntAct/BioGRID) [PMID 28514442]; SLC22A16 (BioGRID) [PMID 33961781]; SLC22A4 (BioGRID) [PMID 33961781]; SLC22A9 (IntAct/BioGRID) [PMID 28514442, 33961781]; SLC39A8 (IntAct/BioGRID) [PMID 28514442, 33961781]; SLC7A1 (IntAct/BioGRID) [PMID 28514442, 33961781]; SYP (IntAct/BioGRID) [PMID 28514442, 33961781]; TCTN2 (BioGRID) [PMID 33961781]; TM2D2 (IntAct/BioGRID) [PMID 28514442]; TMEM63B (IntAct/BioGRID) [PMID 26496610]; TRIM67 (BioGRID) [PMID 36215168]; TUBG1 (IntAct/BioGRID) [PMID 26496610]; UBC (BioGRID) [PMID 28190767]; YIPF3 (IntAct/BioGRID) [PMID 28514442, 33961781].